Organism: Homo sapiens
Source: Orphanet rare diseases and associated genes

Associated genes (1):
- OFD1 (OFD1 centriole and centriolar satellite protein): disease-causing germline mutation(s) (loss of function), PMID:20301367

Disease: Orofaciodigital syndrome type 1
A rare neurodevelopmental disorder in the ciliopathy group characterized by variable anomalies in affected females including external malformations (craniofacial and digital), and possible involvement of the central nervous system (CNS) and viscera (kidneys, pancreas and ovaries). In males, it is mostly lethal, typically during the first or second trimester of pregnancy.
Identifier: ORPHA:2750
Parent terms: is a Orofaciodigital syndrome; is a Ectodermal dysplasia syndrome; is a Multiple congenital anomalies/dysmorphic syndrome-intellectual disability; is a Rare syndromic genetic deafness; is a Syndromic renal or urinary tract malformation; is a Genetic sebaceous gland anomaly; is a Genetic multiple congenital anomalies/dysmorphic syndrome-intellectual disability; is a Sebaceous gland anomaly
